# BL2438 (PUS1)

Organism: Homo sapiens
Source: Harmonizome dataset NURSA Protein Complexes
Set type: protein complex
Association: protein-protein complex associations by identification of protein in complex recovered using IP-MS
Measurement: protein complex by immuno-precipitation followed by mass spectrometry

Genes (333):
PRC1, SCRIB, RPS8, DDX23, DIDO1, ACTC1, API5, EPPK1, TUBB6, RBM15, TOX3, PBRM1, RPL18, NUP153, JUP, CDC5L, COPZ1, WRNIP1, SEPTIN2, RPL19, RFC4, CKAP5, TRIM28, HNRNPU, EIF4A3,
ACTL6A, RPL21, RPS4Y1, RPS13, DKC1, RPL14, HLTF, POLR1E, CCT3, HSP90B1, U2AF2, GTF3C4, RAVER1, SKIC8, ZNF326, HDAC2, IPO8, GTF2H4, HCFC1, RPRD1B, EP400, RBM39, PRX, ECT2, SF3B1,
NIBAN2, RPS17, POLDIP3, LEO1, LOC100128588, CPSF3, GCN1, ARID2, HSPA1B, LARP7, H1-10, PAF1, PUS1, DYNLL1, TRRAP, RBBP4, PSPC1, CAPRIN1, EIF2S1, HEATR1, RCOR1, MBD3, RRN3, H1-1, CTR9,
STRN, PLOD1, DDX39A, DHX9, ZNF292, SAFB, PARP1, FNBP4, HDAC1, XPO1, PTBP1, RPL11, RPL13A, GPC1, SRP14, TTN, CAVIN1, DHX15, SMARCB1, DYNLL2, RIF1, RACGAP1, HNRNPA1, RPS6, HRNR,
GATAD2A, RUVBL2, ILF2, SEPTIN9, NADSYN1, PLIN5, PHF3, NDRG1, HSPA6, PCBP1, MYH9, U2AF1, EXOSC6, ZNF148, H2AC8, CNOT10, RPL4, DNAJC9, GTF3C3, TOX4, SF3B2, MTCL1, RPS18, DSP, HNRNPD,
CLASP1, EEF1A2, POLR1C, RCOR3, NOP56, ZMYM2, SAMD1, USP39, MDC1, GTF2I, NONO, DDX17, SCAF11, MARS1, SMARCE1, VIM, DDX52, TOP2A, RPS7, WDR82, RPS23, EWSR1, MKI67, POLR1A, NOLC1,
SLAIN2, RPRD2, PSME3, TPR, VIRMA, SF3B3, GATAD2B, MTA1, HP1BP3, TCOF1, PRPF6, EXOSC10, PLOD3, SYNCRIP, ELOA, RPS27A, EIF4A2, HNRNPA3, MAGED2, DDX5, RFC2, NCOA5, TFG, TARDBP, HSPD1,
RXRB, DDX3X, NOP9, KARS1, HUWE1, HNRNPF, NAGA, DSG1, HNRNPUL2, MYO18A, CTTNBP2NL, ELAVL1, HNRNPA2B1, RPS2, KDM1A, DEK, YTHDC2, RBM25, CBX3, HNRNPM, CCAR2, PDCD10, XRCC6, NAT10, RPL35,
FIP1L1, CLTC, RPL18A, HSP90AB1, KIFC1, CRBN, DCD, HSPA8, SEC16A, ACTB, RPL13, DDX3Y, SLTM, RPS4X, PPIB, RPL3, TOP1, SNRNP40, PUM1, CCNH, TAF15, RIC8A, KIF23, PRPF8, HSPA9,
TUBA4A, HSP90AA1, RPLP0, LAMC1, PRDX1, ANLN, IARS1, PPP1CC, SFPQ, MTA2, RPL15, RPS25, CLASP2, PARN, MSH2, MATR3, UBTF, SMARCC2, RANBP2, DDX50, PUF60, CHD4, TUBB, CPSF6, CUL2,
PRPF40A, RPL7A, HNRNPAB, DDX21, CDC73, PIH1D1, TUBA1B, TPX2, CNOT1, GTF3C1, RFC1, LARS1, MED1, EXOSC9, FUS, PARK7, KPNB1, RAD50, MYO18B, MED23, DNM2, TRIP13, SNRPD2, EPRS1, NUMA1,
RPL8, TP53, HNRNPK, DDB1, EFTUD2, RPS24, PCBP2, CHAMP1, H4C16, MSH6, TUBB4B, RBMXL1, KHDRBS1, RPS3, HNRNPR, NPM1, RFC3, GTF3C2, RANGAP1, ARHGEF2, MAP4, SF3A1, PPP1R10, RFC5, HNRNPLL,
EIF3L, CLTCL1, KIF5C, PWP2, PRPF4, PRKDC, RRP12, RPL7, GTF3C5, POLR1G, H2BC10, MAD1L1, RUVBL1, INTS1, HNRNPC, LMNA, TUBA3E, TOP2B, C4B, ABCF1, SNRNP200, SMARCA4, HSPB1, IQGAP1, HSPA4,
TBL3, COPG2, EEF1A1, LMNB1, NUCLEOLIN, SMC3, HSPA5, DDX46
